microRNA set: negative regulation of fibroblast migration (GO:0010764)
Species: Rattus norvegicus
Database: miEAA, GO Annotations indirect mature

microRNAs (9):
- rno-miR-124-3p
- rno-miR-141-3p
- rno-miR-192-5p
- rno-miR-200a-3p
- rno-miR-200b-3p
- rno-miR-200c-3p
- rno-miR-215
- rno-miR-429
- rno-miR-9a-5p
